Organism: Mus musculus
Source: Enrichr library KOMP2 Mouse Phenotypes 2022
Set type: genes associated with a phenotype
Resource: https://www.mousephenotype.org/

Genes (160):
Agap1, Agbl1, Akr1d1, Alas1, Alox15, Aptx, Tat, Atf7, Atg14, Atn1, Atp11b, Atp1b1, Bcorl1, Bzw1, Cacna2d2, Calhm2, Casp2, Casz1, Cbx2, Ccbe1, Ccnt1, Cdk5rap3, Cib3, Clec5a, Clstn1,
Coq6, Crabp1, Csnk1g2, Cstf3, Cth, Cthrc1, Cxcr4, Cyb561a3, Cyba, Cyp7a1, Dbnl, Dnase1l2, Dnm1l, Dnmbp, Dnmt3l, Dst, Eef1akmt2, Ehmt1, Eif2s2, Emilin3, Etfb, Fads6, Fah, Fam162a, Fancd2,
Fgfr1op2, Fpr3, Frmd6, Gabrg2, Galk2, Gfpt1, Gne, Hacd1, Hipk4, Hmbox1, Hnf4a, Hsbp1l1, Ift81, Ik, Kansl1l, Klf7, Klhdc10, Klhl12, Krt80, Lactb, Lama1, Tbx1, Mapt, Mettl5, Mfsd1,
Mid1, Mocs2, Mrpl18, Mynn, Myo10, Myo7a, Nadk2, Nbas, Ncoa3, Ncor2, Nifk, Nt5dc1, Obp2a, Olfml2b, Orc6, Pcdh18, Pcnt, Pcsk1, Pdcd7, Pdhx, Pex6, Pi16, Pip5k1c, Plac8, Plekha5,
Plxna4, Rbp4, Ppat, Ppfibp2, Prc1, Prkd2, Ptma, Ptp4a1, Ptpn18, Ptpru, Pygo2, R3hcc1l, Rab11a, Rbbp8nl, Rcn1, Rfk, Ror2, Rusc1, Rxfp3, Ryk, Sema3e, Slc25a30, Slc2a5, Slc44a3, Xdh,
Sostdc1, Sox30, Spin1, Sptan1, Ssr1, Stmn4, Syde1, Synj1, Tbc1d5, Tcf21, Tex2, Tgds, Tgm6, Thop1, Tle3, Tmem11, Tomm40, Top2b, Tph2, Trip13, Tspan8, Tusc3, Txnl1, U2af1, Usp38,
Vangl2, Vcan, Vps13b, Wnt2b, Xbp1, Ylpm1, Zbtb12, Zbtb4, Zbtb43, Zswim6

Gene set: Persistence Of Hyaloid Vascular System (MP:0001289)
